K63-linked polyubiquitin modification-dependent protein binding
Homo sapiens, Harmonizome dataset GO Molecular Function Annotations 2023

Interacting selectively and non-covalently and non-covalently with a polymer of ubiquitin formed by linkages between lysine residues at position 63 of the ubiquitin monomers. (Gene Ontology, GO_0070530)

Link: http://amigo.geneontology.org/amigo/term/GO:0070530
Set type: molecular function
Association: gene-molecular function associations from curated gene annotations
Measurement: association by literature curation

Genes (24):
- OTUD7B (OTU deubiquitinase 7B)
- WDR81 (WD repeat domain 81)
- PRPF8 (pre-mRNA processing factor 8)
- PARP10 (poly(ADP-ribose) polymerase family member 10)
- SPRTN (SprT-like N-terminal domain)
- TAB2 (TGF-beta activated kinase 1 (MAP3K7) binding protein 2)
- ZRANB1 (zinc finger RANBP2-type containing 1)
- MINDY2 (MINDY lysine 48 deubiquitinase 2)
- SQSTM1 (sequestosome 1)
- OTUD7A (OTU deubiquitinase 7A)
- TAB3 (TGF-beta activated kinase 1 (MAP3K7) binding protein 3)
- RNF168 (ring finger protein 168)
- ASCC2 (activating signal cointegrator 1 complex subunit 2)
- OPTN (optineurin)
- IKBKE (inhibitor of nuclear factor kappa B kinase subunit epsilon)
- ZBTB1 (zinc finger and BTB domain containing 1)
- UIMC1 (ubiquitin interaction motif containing 1)
- FAAP20 (FA core complex associated protein 20)
- ZRANB3 (zinc finger RANBP2-type containing 3)
- TNFAIP3 (TNF alpha induced protein 3)
- RNF169 (ring finger protein 169)
- IKBKG (inhibitor of nuclear factor kappa B kinase regulatory subunit gamma)
- RNF31 (ring finger protein 31)
- ATRIP (ATR interacting protein)
